TCF25 human tf ARCHS4 coexpression
Homo sapiens, Enrichr library ARCHS4 TFs Coexp

Set type: genes whose expression correlates most with the named gene across public RNA-seq samples
Resource: http://amp.pharm.mssm.edu/archs4

Genes (299):
ABCA7 ABHD17A ABR ACADVL ACAP3 ADAMTS10 AGAP3 AKAP17A AKT1 AMDHD2 ANAPC2 ANKRD13D ANXA11 AP2A2 AP5Z1 APBB3 ARAP1 ARFGAP1 ARHGAP4 ARHGAP45 ARHGDIA ARHGEF1 ARRDC1 ARSA ATG4B
ATN1 ATP13A1 AXIN1 BRF1 BTBD2 CABIN1 CAMTA2 CAPN15 CC2D1A CCDC88B CCNL2 CDC37 CDIPT CDK10 CDK5RAP3 CENPB CFAP410 CHD3 CHMP1A CIC CICP14 CIRBP CLASRP CLCN7 CNPPD1
CORO1B CORO7 CPSF1 CSK CSNK1D CSNK1G2 CTBP1 CTDSP1 CUL9 CYBA CYBC1 D2HGDH DBNL DCAF15 DENND4B DGKQ DGKZ DNM2 DOT1L DPP7 DUS1L E4F1 EFHD2 EGLN2 EHBP1L1
ELMO3 EME2 EML3 ENGASE EPN1 ERF EVL EXOC7 FAAP100 FAM193B FASTK FBRS FBRSL1 FBXW5 FHIP2B FLYWCH1 FMNL1 FZR1 GAA GAK GDI1 GGA1 GIGYF1 GLI4 GMIP
GNAI2 GNB2 GRINA GRK2 HDAC10 HGS HIP1R HSF1 HSF4 IDUA IER5L INF2 INO80E INPPL1 INTS1 INTS11 INTS15 KCNAB2 KDM4B KDM6B KIFC2 KLHDC4 KLHL17 KMT2B LEMD2
LENG8 LIMK1 LLGL2 LMF2 LRCH4 LRP10 LRRC45 MAN1B1 MAN2B1 MAN2B2 MAN2C1 MAP2K2 MAP3K11 MAP7D1 MAPK3 MAPK8IP3 MBD3 MBD6 MED15 MED25 MGAT1 MGRN1 MICAL1 MICALL2 MIGA2
MINK1 MLLT6 MOGS MTA1 MVP MXD4 MYO15B MYO9B NAGLU NELFB NISCH NLRP1 NOP53 NPDC1 NPEPL1 NPIPA1 NUCB1 OGFR PACS1 PACS2 PCNX3 PFKL PGAP6 PGGHG PI4KA
PIDD1 PIEZO1 PIGQ PILRB PITPNM1 PKD1 PKD1P1 PKN1 PLA2G6 PLEKHM2 PLXNB2 PNPLA6 PPDPF PPP1R12C PPP1R16A PPP1R37 PPP1R9B PPP6R1 PPP6R2 PREX1 PRKD2 PRKRIP1 PRR12 PRR14 PRR5
PTOV1 PTPN23 RAB11B RAB11FIP3 RAB43 RABEP2 RABL6 RALGDS RALY RAPGEF1 RARA REXO1 RFNG RGL2 RHOT2 RHPN1 RING1 RIPOR1 RNF166 RNH1 RNPEPL1 RP11-1212A22.1 RP11-514P8.6 RP11-958N24.1 RPS6KA4
RTEL1-TNFRSF6B RUSF1 SBF1 SBNO2 SCAF1 SCRIB SDF4 SELENOO SEPTIN9 SGSM2 SGSM3 SH2B1 SH3BP1 SH3GL1 SH3GLB2 SIN3B SIRT7 SLC12A9 SLC2A4RG SLC38A10 SNRNP70 SREBF1 SRRM2 SSBP4 SSH3
STAT6 STK11 SUN2 SYMPK SYTL1 TAF1C TAFAZZIN TAOK2 TBC1D17 TCIRG1 TECPR1 TELO2 TEPSIN TGFB1 TLE5 TMC6 TMEM129 TMEM175 TMEM259 TMEM94 TNFRSF14 TNK2 TNRC18 TRABD TSC2
TSC22D4 TSPAN14 TTLL3 TUBGCP6 TYK2 UBALD1 UBXN6 ULK1 USF2 VPS51 VPS9D1 WASH2P WASH3P WASH6P WASH7P WDR81 ZBTB22 ZDHHC8 ZFTRAF1 ZMIZ2 ZNF276 ZNF316 ZNF865 ZSWIM8
